# glutathione transferase activity (GO:0004364)

Organism: Caenorhabditis elegans
Source: WormEnrichr library GO Molecular Function GeneRIF
Set type: genes linked to the term through PubMed papers that mention both

Genes (18):
- exo-3 (DNA-(apurinic or apyrimidinic site) endonuclease;exodeoxyribonuclease III)
- C18H2.2 (pseudo)
- apn-1 (Apurinic-apyrimidinic endonuclease)
- gsto-1 (Glutathione transferase omega-1)
- cul-4 (Cullin-4)
- cel-1 (mRNA guanylyltransferase)
- ddb-1 (DNA damage-binding protein 1)
- brap-2 (BRCA1-associated protein homolog 2)
- hmr-1 (Cadherin-related hmr-1)
- skn-1 (BZIP domain-containing protein;Protein skinhead-1)
- exc-4 (Chloride intracellular channel exc-4)
- wdr-23 (DDB1- and CUL4-associated factor 11 homolog)
- air-2 (Aurora/IPL1-related protein kinase 2)
- pop-1 (Protein pop-1)
- cblc-1 (MMACHC-like protein)
- hmp-2 (Armadillo/beta-catenin-like repeat protein;Beta-catenin-like protein hmp-2)
- elt-3 (Transcription factor elt-3)
- hmp-1 (Alpha-catenin-like protein hmp-1;Vinculin)
